# manganese ion transport

Organism: Xenopus laevis
Source: Gene Ontology annotations
Aspect: biological process
Evidence codes: ISS sequence or structural similarity

The directed movement of manganese (Mn) ions into, out of or within a cell, or between cells, by means of some agent such as a transporter or pore.

Genes annotated directly (1):
- slc41a2.L (solute carrier family 41 member 2 L homeolog): acts upstream of or within, ISS

Identifier: GO:0006828
Parent terms: is a transition metal ion transport
